Gene list: fhl3
Species: Homo sapiens
Database: Harmonizome dataset GeneRIF Biological Term Annotations
Description: four and a half LIM domains 3. The protein encoded by this gene is a member of a family of proteins containing a four-and-a-half LIM domain, which is a highly conserved double zinc finger motif. The encoded protein has been shown to interact with the cancer developmental regulators SMAD2, SMAD3, and SMAD4, the skeletal muscle myogenesis protein MyoD, and the high-affinity IgE beta chain regulator MZF-1. This protein may be involved in tumor suppression, repression of MyoD expression, and repression of IgE receptor expression. Two transcript variants encoding different isoforms have been found for this gene. [provided by RefSeq, Aug 2011] (NCBI Entrez Gene Database, 2275)
Set type: biological term
Association: gene-biological term associations from literature-supported statements describing functions of genes
Measurement: association by literature curation

Genes (10):
- FHL3 (four and a half LIM domains 3)
- ITGA7 (integrin subunit alpha 7)
- CDC25B (cell division cycle 25B)
- FHL2 (four and a half LIM domains 2)
- UNC13D (unc-13 homolog D)
- ANG (angiogenin)
- MS4A2 (membrane spanning 4-domains A2)
- ITGB1 (integrin subunit beta 1)
- MZF1 (myeloid zinc finger 1)
- PCBP2 (poly(rC) binding protein 2)
